Relations of Homo sapiens OGDHL in MSigDB transcription factor motif sets, through Pathway Commons

OGDHL has its expression controlled by ARNT; ESRRA; HAND1; MAX; MYB; MYC; POU3F2; REST; SF1; SP1; SREBF1.